Organism: Mus musculus
Source: Enrichr library MGI Mammalian Phenotype Level 4 2024
Set type: genes associated with a phenotype
Resource: http://www.informatics.jax.org/

Genes (10):
- Agl (amylo-1,6-glucosidase, 4-alpha-glucanotransferase)
- Calr (calreticulin)
- Cxadr (coxsackie virus and adenovirus receptor)
- Epm2a (epilepsy, progressive myoclonic epilepsy, type 2 gene alpha)
- Gaa (glucosidase, alpha, acid)
- Gyg1 (glycogenin 1)
- Lamp2 (lysosomal-associated membrane protein 2)
- Pfkm (phosphofructokinase, muscle)
- Pnpla2 (patatin-like phospholipase domain containing 2)
- Prkag2 (protein kinase, AMP-activated, gamma 2 non-catalytic subunit)

Set: Increased Cardiac Muscle Glycogen Level MP:0014071
